# abnormal erythroblast morphology

Organism: Mus musculus
Source: Mouse Genome Informatics, Mammalian Phenotype annotations of single-gene genotypes

any structural anomaly of the nucleated precursor of erythrocytes

Genes whose perturbation gives this phenotype (11):
- Tdp2 (tyrosyl-DNA phosphodiesterase 2): Tdp2<tm1.1Huy>/Tdp2<tm1.1Huy> PMID:23505375
- Tmod3 (tropomodulin 3): Tmod3<Gt(RRF004)Byg>/Tmod3<Gt(RRF004)Byg> PMID:24159174
- Rnh1 (ribonuclease/angiogenin inhibitor 1): Rnh1<tm1Rall>/Rnh1<tm1Rall> PMID:29408805; Rnh1<tm1Rall>/Rnh1<+> PMID:29408805
- Slc4a1 (solute carrier family 4 (anion exchanger), member 1): Slc4a1<wan>/Slc4a1<wan> PMID:12669066
- Trpc2 (transient receptor potential cation channel, subfamily C, member 2): Trpc2<tm1Dlc>/Trpc2<tm1Dlc> PMID:21924222
- Pcbp2 (poly(rC) binding protein 2): Pcbp2<tm1.2Salr>/Pcbp2<+> PMID:26527618
- Samd9l (sterile alpha motif domain containing 9-like): Samd9l<tm1Homy>/Samd9l<tm1Homy> PMID:24029230; Samd9l<tm1Homy>/Samd9l<+> PMID:24029230
- Rasa3 (RAS p21 protein activator 3): Rasa3<scat>/Rasa3<scat> PMID:29922180
- Ikzf1 (IKAROS family zinc finger 1): Ikzf1<plstc>/Ikzf1<plstc> PMID:12871645
- Rps12 (ribosomal protein S12): Rps12<em1.1Nbakr>/Rps12<+> PMID:37272618
- Tspo2 (translocator protein 2): Tspo2<em1Muti>/Tspo2<em1Muti> PMID:32358067; Tspo2<em1Muti>/Tspo2<+> PMID:32358067

Further genes annotated to more specific terms (34):
Prkab1 Irf2bp2 Brd1 Dcc Lcn2 Diaph3 Chrna7 Polg Klf1 Pdgfb Kit Cbfb Tsc22d3 Ank1 Unc93b1 Pklr Hemgn Bnip3l Plek2 Slc48a1 Ttc7 Fgfrl1 Cd59b Spta1 Chrnb2
Fbxo7 Rplp1 Ifng Fancd2 Cpox Mirc12 Mcm3 Bpgm Picalm

Identifier: MP:0011176
Parent terms: is a abnormal proerythroblast morphology
Child terms with annotated genes: abnormal erythroblast number (35)
